Compound: PD226395
Species: Homo sapiens
Database: Probes & Drugs

Targets (5):
- HSD17B10 (hydroxysteroid 17-beta dehydrogenase 10): biochemical pActivity 4.55
- NPC1 (NPC intracellular cholesterol transporter 1): biochemical pActivity 5.55
- RAB9A (RAB9A, member RAS oncogene family): biochemical pActivity 5.65
- RORC (RAR related orphan receptor C): biochemical pActivity 4.45
- SMN1 (survival of motor neuron 1, telomeric): biochemical pActivity 4.65
